Gene list: regulation of microglial cell activation
Species: Homo sapiens
Database: Harmonizome dataset GO Biological Process Annotations 2025
Link: http://amigo.geneontology.org/amigo/term/GO:1903978
Set type: biological process
Association: gene-biological process associations from curated gene annotations
Measurement: association by literature curation

Genes (16):
TTBK1, TAFA3, TREM2, SYT12, PTPRC, IL6, LDLR, CX3CL1, CALHM2, STAP1, SPHK1, NR1D1, MMP8, CST7, CCL3, GRN
